# mRNA 5'-UTR binding

Organism: Mus musculus
Source: miEAA, miRPathDB GO Molecular function mature

microRNAs (9):
mmu-miR-511-5p mmu-miR-3092-3p mmu-miR-3106-5p mmu-miR-3080-3p mmu-miR-1946a mmu-miR-1946b mmu-miR-3102-5p mmu-miR-323-5p mmu-miR-532-5p
